GO term: guanylate cyclase activity
Species: Sus scrofa
Database: Gene Ontology annotations
Description: Catalysis of the reaction: GTP = 3',5'-cyclic GMP + diphosphate.
Identifier: GO:0004383
Synonyms: guanylyl cyclase activity
Parent terms: is a cyclase activity; is a phosphorus-oxygen lyase activity
Aspect: molecular function
Evidence codes: IBA biological aspect of ancestor; IEA electronic annotation; ISS sequence or structural similarity

Genes annotated directly (4):
- GUCY1B1 (guanylate cyclase 1 soluble subunit beta 1): enables, IEA
- GUCY2C (guanylate cyclase 2C): enables, IEA; ISS; IBA
- GUCY1A2 (guanylate cyclase 1 soluble subunit alpha 2): enables, IEA
- GUCY1A1 (guanylate cyclase 1 soluble subunit alpha 1): enables, IEA

Genes annotated directly: enables, IEA; IBA (5):
A0A8W4FHF6, GUCY2D, LOC100625149, NPR1, NPR2
